# Anton's syndrome

Organism: Homo sapiens
Source: Enrichr library Rare Diseases GeneRIF Gene Lists
Set type: genes associated with a disease
Resource: https://www.ncbi.nlm.nih.gov/gene/about-generif

Genes (18):
CLN5 SALL1 MT-CO1 DOCK7 POLG XRCC1 PPT1 MIP CSTB ERCC2 ALDH7A1 FOXG1 EPHA2 ARNT2 PROC VPS11 GRIN1 ATXN7
